Adult Acute Myeloblastic Leukemia
Homo sapiens, DisGeNET, all sources

UMLS: C0220615
Class: Neoplastic Process

Score 0.3 or more (1):
CEBPA

Score 0.1 to 0.3 (4):
FLT3, KMT2A, NPM1, ABCB1

Score below 0.1, mostly text-mined (155):
ABCC1 TBC1D9 RUNX1 IDH1 DNMT3A CCR7 MECOM MDM4 MSH3 ABCG2 BCR RUNX1T1 CSF3 GSTT1 IDH2 NUP98 TP53 VEGFA VEGFC MARCKSL1 WLS BCL2 CBFB CD34 CDKN2A
GSTM1 IL3 MDM2 NCAM1 NF1 WT1 MVP HPGDS CXXC5 TET2 ANXA2 ANXA5 ANXA6 ANXA7 CALM1 CALM2 CALM3 CD9 CD33 CDH16 CDKN2B CPOX CSF1R CSF2 CYP1A1
EGFR EPHX1 ERG ESR1 ETV6 FANCA FANCB FLT1 MTOR GAS6 GATA2 GSN GSTP1 HIF1A MNX1 HOXA9 HOXC@ HOXC11 HOXC13 IFNG IGFBP2 IL7R ITGAM KIT RPSA
LGALS3 LRP1 KITLG MME MPO MTHFR MYCN MYH11 NEO1 NRAS PAFAH1B1 PDGFRA PML PTPN11 PTPRA RARA RARRES2 SMARCB1 AURKA TERT TGFB1 THPO UROD YWHAE CXCR4
DEK KAT6A NUP214 MLLT10 TAM PICALM ABCC3 CFLAR BABAM2 SNAP91 CEBPZ MRPL28 EBP SUB1 MLLT11 PIM2 NT5C2 SEPTIN6 SF3B1 BRD4 PRAME NXT1 TBX22 NT5C3A TRPV2
UGT1A1 TUG1 CNDP2 SALL4 MRTFA BCORL1 PRDM16 NSD1 RBM15 DERL1 BAALC FIP1L1 PHF6 NAF1 TWIST2 SLCO6A1 IRX2 ASXL1 APOBEC3A GSTK1 MIR139 MIR29A MIR29C MIR34A MIR335
MIR382 MIR193B APOBEC3A_B H3P9 H3P10
